PARN
Homo sapiens, miEAA, NPInter mature

microRNAs (20):
- hsa-miR-126-3p
- hsa-miR-1270
- hsa-miR-1283
- hsa-miR-138-2-3p
- hsa-miR-203a-3p
- hsa-miR-300
- hsa-miR-335-3p
- hsa-miR-338-3p
- hsa-miR-363-3p
- hsa-miR-381-3p
- hsa-miR-485-3p
- hsa-miR-541-3p
- hsa-miR-548c-3p
- hsa-miR-556-3p
- hsa-miR-579-3p
- hsa-miR-655-3p
- hsa-miR-664a-3p
- hsa-miR-718
- hsa-miR-767-3p
- hsa-miR-889-3p
